# ATPase-coupled transmembrane transporter activity

Organism: Bos taurus
Source: Gene Ontology annotations
Aspect: molecular function
Evidence codes: IBA biological aspect of ancestor; IEA electronic annotation; ISS sequence or structural similarity

Primary active transporter of a solute across a membrane, via the reaction: ATP + H2O = ADP + phosphate, to directly drive the transport of a substance across a membrane. The transport protein may be transiently phosphorylated (P-type transporters), or not (ABC-type transporters and other families of transporters). Primary active transport occurs up the solute's concentration gradient and is driven by a primary energy source.

Genes annotated directly (3):
- ABCB4 (ATP binding cassette subfamily B member 4): enables, IBA; IEA
- ABCD2 (ATP binding cassette subfamily D member 2): enables, IBA; IEA
- ABCG2 (ATP binding cassette subfamily G member 2): enables, IEA; ISS; IBA

Genes annotated directly: enables, IEA (23):
LOC100848700, LOC107131271, LOC515333, LOC107131273, LOC100337076, LOC521568, A0AAA9TZ11, LOC100299180, LOC509854, LOC520016, LOC528412, ABCD3, LOC100337390, LOC107131247, ABCD1, RALBP1, ABCC3, LOC100847574, ABCC2, ABCC6, ABCC4, ABCB9, LOC523126

Genes annotated directly: enables, IBA (13):
- ABCA9 (ATP binding cassette subfamily A member 9)
- ABCA14 (ATP binding cassette subfamily A member 14)
- ABCB8 (ATP binding cassette subfamily B member 8)
- ABCA3 (ATP binding cassette subfamily A member 3)
- ABCB5 (ATP binding cassette subfamily B member 5)
- ABCA12 (ATP binding cassette subfamily A member 12)
- ABCA4 (ATP binding cassette subfamily A member 4)
- ABCA6 (ATP binding cassette subfamily A member 6)
- ABCG5 (ATP binding cassette subfamily G member 5)
- ABCA13 (ATP binding cassette subfamily A member 13)
- ABCD4 (ATP binding cassette subfamily D member 4)
- ABCA16 (ATP binding cassette subfamily A member 16)
- ABCB1 (ATP-dependent translocase ABCB1)

Further genes annotated to more specific terms (75):
- ATP6V1C1 (ATPase H+ transporting V1 subunit C1)
- ATP6V1G3 (ATPase H+ transporting V1 subunit G3)
- ATP6V0D1 (ATPase H+ transporting V0 subunit d1)
- ATP2A3 (ATPase sarcoplasmic/endoplasmic reticulum Ca2+ transporting 3)
- ABCC13 (ATP binding cassette subfamily C member 13)
- A0AAA9RZ86
- ABCA7 (ATP binding cassette subfamily A member 7)
- ABCC1 (ATP binding cassette subfamily C member 1)
- TAP2 (transporter 2, ATP binding cassette subfamily B member)
- ABCB7 (ATP binding cassette subfamily B member 7)
- ATP6V1G1 (ATPase H+ transporting V1 subunit G1)
- ATP6V0A1 (ATPase H+ transporting V0 subunit a1)
- ATP13A2 (ATPase cation transporting 13A2)
- ABCC10 (ATP binding cassette subfamily C member 10)
- ABCA2 (ATP binding cassette subfamily A member 2)
- ATP6V1H (ATPase H+ transporting V1 subunit H)
- ATP1A1 (ATPase Na+/K+ transporting subunit alpha 1)
- LOC101905465 (V-type proton ATPase subunit e 1-like)
- ABCG4 (ATP binding cassette subfamily G member 4)
- ABCA1 (ATP binding cassette subfamily A member 1)
- G3MZB6
- ABCC12 (ATP binding cassette subfamily C member 12)
- ABCC11 (ATP binding cassette subfamily C member 11)
- ATP2B2 (ATPase plasma membrane Ca2+ transporting 2)
- ATP7B (ATPase copper transporting beta)
- ATP13A1 (ATPase 13A1)
- ATP6V1G2 (ATPase H+ transporting V1 subunit G2)
- ABCA10 (ATP binding cassette subfamily A member 10)
- ABCC8 (ATP binding cassette subfamily C member 8)
- ATP13A5 (ATPase 13A5)
- ATP6V1A (ATPase H+ transporting V1 subunit A)
- LOC101906567 (ATP-binding cassette sub-family C member 4-like)
- ABCB11 (ATP binding cassette subfamily B member 11)
- ATP13A3 (ATPase 13A3)
- ATP6V0B (ATPase H+ transporting V0 subunit b)
- LOC618733 (transporter 2, ATP-binding cassette, sub-family B (MDR/TAP)-like)
- ATP4A (ATPase H+/K+ transporting subunit alpha)
- ATP6V0E2 (ATPase H+ transporting V0 subunit e2)
- ABCB6 (ATP binding cassette subfamily B member 6)
- ABCG1 (ATP binding cassette subfamily G member 1)
- ATP13A4 (ATPase 13A4)
- ATP1A4 (ATPase Na+/K+ transporting subunit alpha 4)
- ATP2C2 (ATPase secretory pathway Ca2+ transporting 2)
- ATP2B4 (ATPase plasma membrane Ca2+ transporting 4)
- LOC100296627 (ATP-dependent translocase ABCB1)
- TAP1 (transporter 1, ATP binding cassette subfamily B member)
- LOC132342101 (ATP-binding cassette sub-family C member 4-like)
- ABCG8 (ATP binding cassette subfamily G member 8)
- ATP6V0D2 (ATPase H+ transporting V0 subunit d2)
- ABCB10 (ATP binding cassette subfamily B member 10)
- ATP2A1 (ATPase sarcoplasmic/endoplasmic reticulum Ca2+ transporting 1)
- ATP12A (ATPase H+/K+ transporting non-gastric alpha2 subunit)
- ATP1A2 (ATPase Na+/K+ transporting subunit alpha 2)
- ATP7A (ATPase copper transporting alpha)
- ATP6V1E2 (ATPase H+ transporting V1 subunit E2)
- ATP6V1E1 (ATPase H+ transporting V1 subunit E1)
- ATP6V1F (ATPase H+ transporting V1 subunit F)
- ATP6V0E1 (ATPase H+ transporting V0 subunit e1)
- ATP2A2 (ATPase sarcoplasmic/endoplasmic reticulum Ca2+ transporting 2)
- ABCC5 (ATP binding cassette subfamily C member 5)
- CFTR (CF transmembrane conductance regulator)
- ATP6V1C2 (ATPase H+ transporting V1 subunit C2)
- ABCC9 (ATP binding cassette subfamily C member 9)
- ATP6V1D (ATPase H+ transporting V1 subunit D)
- TCIRG1 (T cell immune regulator 1, ATPase H+ transporting V0 subunit a3)
- ATP6V1B2 (ATPase H+ transporting V1 subunit B2)
- ATP2B1 (ATPase plasma membrane Ca2+ transporting 1)
- ATP2C1 (ATPase secretory pathway Ca2+ transporting 1)
- ATP6V0A4 (ATPase H+ transporting V0 subunit a4)
- ATP6V1B1 (ATPase H+ transporting V1 subunit B1)
- ABCA5 (ATP binding cassette subfamily A member 5)
- SLC36A1 (solute carrier family 36 member 1)
- ATP1A3 (ATPase Na+/K+ transporting subunit alpha 3)
- ATP6V0C (ATPase H+ transporting V0 subunit c)
- ATP6V0A2 (ATPase H+ transporting V0 subunit a2)

Identifier: GO:0042626
Synonyms: ATP-coupled transmembrane transporter activity; ATP-dependent transmembrane transporter activity; ATPase activity, coupled to transmembrane movement of substances
Parent terms: is a primary active transmembrane transporter activity; is a ATP-dependent activity
Child terms with annotated genes: ATPase-coupled monoatomic cation transmembrane transporter activity (46); ATPase-coupled carboxylic acid transmembrane transporter activity (2); ATPase-coupled lipid transmembrane transporter activity (3); ATPase-coupled ion transmembrane transporter activity (25); P-type transmembrane transporter activity (21); ABC-type transporter activity (69)
